tRNA 3'-terminal CCA addition
Xenopus tropicalis, Gene Ontology annotations

Post-transcriptional addition of the terminal 3' CCA sequence to a tRNA which does not encode this sequence within the primary transcript. CCA addition proceeds by the sequential addition of CTP, CTP, and then ATP to the 3' end of the tRNA, yielding a diphosphate with each nucleotide addition.

Identifier: GO:0001680
Parent terms: is a tRNA 3'-end processing
Aspect: biological process
Evidence codes: IBA biological aspect of ancestor; IEA electronic annotation

Genes annotated directly (1):
- trnt1 (tRNA nucleotidyl transferase, CCA-adding, 1): acts upstream of or within, IEA | involved in, IBA
